Set: central nervous system neuron development
Species: Homo sapiens
Database: Harmonizome dataset GO Biological Process Annotations 2023
Description: The process whose specific outcome is the progression of a neuron whose cell body is located in the central nervous system, from initial commitment of the cell to a neuronal fate, to the fully functional differentiated neuron. (Gene Ontology, GO_0021954)
Link: http://amigo.geneontology.org/amigo/term/GO_0021954
Set type: biological process
Association: gene-biological process associations from curated gene annotations
Measurement: association by literature curation

Genes (18):
- ARHGAP35 (Rho GTPase activating protein 35)
- ATP7A (ATPase copper transporting alpha)
- B4GALT5 (beta-1,4-galactosyltransferase 5)
- B4GALT6 (beta-1,4-galactosyltransferase 6)
- GBA2 (glucosylceramidase beta 2)
- HSP90AA1 (heat shock protein 90 alpha family class A member 1)
- HSP90AB1 (heat shock protein 90 alpha family class B member 1)
- LHX6 (LIM homeobox 6)
- LHX8 (LIM homeobox 8)
- MAP2 (microtubule associated protein 2)
- MAPT (microtubule associated protein tau)
- NOVA2 (NOVA alternative splicing regulator 2)
- NPY (neuropeptide Y)
- NTRK2 (neurotrophic receptor tyrosine kinase 2)
- PALS1 (protein associated with LIN7 1, MAGUK p55 family member)
- PTEN (phosphatase and tensin homolog)
- RAPGEF2 (Rap guanine nucleotide exchange factor 2)
- TAOK1 (TAO kinase 1)
